Organism: Homo sapiens
Source: miEAA, miRTarBase mature

microRNAs (34):
- hsa-miR-1289
- hsa-miR-1304-3p
- hsa-miR-143-3p
- hsa-miR-15a-5p
- hsa-miR-16-5p
- hsa-miR-24-1-5p
- hsa-miR-24-2-5p
- hsa-miR-3198
- hsa-miR-3200-3p
- hsa-miR-335-5p
- hsa-miR-3664-5p
- hsa-miR-4251
- hsa-miR-4294
- hsa-miR-4303
- hsa-miR-4309
- hsa-miR-4329
- hsa-miR-4534
- hsa-miR-4639-3p
- hsa-miR-4652-3p
- hsa-miR-4708-5p
- hsa-miR-4762-3p
- hsa-miR-4770
- hsa-miR-4778-5p
- hsa-miR-484
- hsa-miR-498-5p
- hsa-miR-5001-3p
- hsa-miR-5186
- hsa-miR-5571-5p
- hsa-miR-6088
- hsa-miR-6514-5p
- hsa-miR-6761-5p
- hsa-miR-6794-3p
- hsa-miR-6813-3p
- hsa-miR-8082

microRNA set: SKAP2
